Organism: Homo sapiens
Source: Harmonizome dataset Pathway Commons Protein-Protein Interactions
Set type: interacting protein
Association: protein-protein associations from low-throughput or high-throughput protein-protein interaction data
Measurement: association by data aggregation

Genes (207):
MYO18A, PIK3CG, PIK3R2, PDGFRB, VAV1, FGFR4, CD19, VAV2, ERBB2, GAB2, HLA-DQB1, PTPRC, GNG7, FGF20, FGFR3, WASF3, KLB, SHC1, NRG2, BAIAP2, GNG8, GNB3, YES1, HLA-E, TRAC,
EGFR, ERBB4, CD80, NRG1, FGF17, HLA-DPB1, GNG3, CNTRL, GRB2, FGF1, KLRC2, NOS3, GNG5, CAMK2A, FGF2, FGF18, NRG3, RHOA, BTK, RGS1, RAC1, CBL, GNAO1, PDGFA, FYN,
PTPN6, ZMYM2, CSK, UBC, SH2D2A, TYROBP, GNGT2, FGF22, HLA-DRB1, PIK3R3, CALM1, ABI2, PIK3R1, PIP5K1C, PRKCB, KDR, SOS1, PTK2, FGF8, VAV3, PRKCG, GNGT1, TRAT1, LRRFIP1, FGF7,
BTC, NR3C1, TREM2, AKT3, FGF5, KIT, PDCD1LG2, PRKCD, MAPK3, EREG, HBEGF, PIK3AP1, FGF9, GNB1, FGF3, PDCD1, PIK3CB, NFATC2, PLCG2, FYB1, PRKCA, FRS2, PIP5K1A, PLCG1, HSP90AA1,
NFATC3, KLRK1, CSNK1A1, WASF2, PIK3CD, GNG11, GNB2, GRAP2, CEP43, IL2, PAG1, FGF10, CYFIP2, FGFR2, GNB4, AKT2, CD86, FGR, FKBP1A, CDC37, FGFR1, DBNL, FGF23, IL2RG, ERBB3,
GNG4, IRS1, LCP2, MAPK1, TRBV12-3, ZAP70, JUN, HLA-DQA1, PRKCQ, KLRD1, PTK2B, PIK3R6, SPHK1, TRA, HLA-DRB3, GNG2, HLA-DPA1, CD3E, GNG10, VEGFA, AXL, LYN, RASGRP2, WASF1, PDPK1,
LAT2, HLA-DRB4, MAP4K1, GNAI2, CD28, ITK, HLA-DQB2, FGF19, BCR, CD3D, HCK, PIP5K1B, CD274, GNAI3, GNAI1, GNB5, PDGFRA, PIK3CA, IL2RA, IL2RB, BRK1, FGFR1OP2, PIK3R5, TRIM24, KL,
TRB, KITLG, EGF, PDGFB, FGF16, HLA-DRA, IRS2, TXK, NCKAP1, NRG4, CPSF6, PPP3CB, LAT, CUX1, FGF4, B2M, HLA-DQA2, HLA-DRB5, AKT1, SRC, FGF6, LCK, TRBC1, CD4, TEC,
GNAZ, GNG12, SYK, GAB1, ABI1, GNG13, PTPN11

Gene set: CD3G
CD3g molecule, gamma (CD3-TCR complex). The protein encoded by this gene is the CD3-gamma polypeptide, which together with CD3-epsilon, -delta and -zeta, and the T-cell receptor alpha/beta and gamma/delta heterodimers, forms the T-cell receptor-CD3 complex. This complex plays an important role in coupling antigen recognition to several intracellular signal-transduction pathways. The genes encoding the epsilon, gamma and delta polypeptides are located in the same cluster on chromosome 11. Defects in this gene are associated with T cell immunodeficiency. [provided by RefSeq, Jul 2008] (NCBI Entrez Gene Database, 917)
Link: http://www.ncbi.nlm.nih.gov/gene/917
